Organism: Bos taurus
Source: Gene Ontology annotations
Aspect: biological process
Evidence codes: IEA electronic annotation

Genes annotated directly (2):
- HRAS (HRas proto-oncogene, GTPase): involved in, IEA
- RELA (RELA proto-oncogene, NF-kB subunit): involved in, IEA

Further genes annotated to more specific terms (37):
- GNL3 (G protein nucleolar 3)
- NOTCH2 (notch receptor 2)
- FOXO3 (forkhead box O3)
- SREBF2 (sterol regulatory element binding transcription factor 2)
- MRTFB (myocardin related transcription factor B)
- HIF1A (hypoxia inducible factor 1 subunit alpha)
- APLN (apelin)
- SMAD3 (SMAD family member 3)
- SREBF1 (sterol regulatory element binding transcription factor 1)
- ETS1 (ETS proto-oncogene 1, transcription factor)
- MYB (MYB proto-oncogene, transcription factor)
- SMARCA4 (SWI/SNF related, matrix associated, actin dependent regulator of chromatin, subfamily a, member 4)
- ZSWIM8 (zinc finger SWIM-type containing 8)
- GATA2 (GATA binding protein 2)
- NGFR (nerve growth factor receptor)
- MYC (MYC proto-oncogene, bHLH transcription factor)
- ZC3H12A (zinc finger CCCH-type containing 12A)
- SMAD1 (SMAD family member 1)
- NOTCH3 (notch receptor 3)
- IL10 (interleukin 10)
- AR (androgen receptor)
- PNPT1 (polyribonucleotide nucleotidyltransferase 1)
- EGFR (epidermal growth factor receptor)
- KLF4 (KLF transcription factor 4)
- IL6 (interleukin 6)
- BMP4 (bone morphogenetic protein 4)
- SRF (serum response factor)
- JUN (Jun proto-oncogene, AP-1 transcription factor subunit)
- FOS (Fos proto-oncogene, AP-1 transcription factor subunit)
- MYOCD (myocardin)
- NR3C1 (nuclear receptor subfamily 3 group C member 1)
- FOSL1 (FOS like 1, AP-1 transcription factor subunit)
- TERT (telomerase reverse transcriptase)
- STAT3 (signal transducer and activator of transcription 3)
- GATA4 (GATA binding protein 4)
- TGFB1 (transforming growth factor beta 1)
- WT1 (WT1 transcription factor)

GO term: positive regulation of miRNA metabolic process
Any process that activates or increases the frequency, rate or extent of miRNA metabolic process.
Identifier: GO:2000630
Synonyms: positive regulation of microRNA metabolic process
Parent terms: is a positive regulation of RNA metabolic process; is a regulation of miRNA metabolic process
Regulates: positively regulates miRNA metabolic process
Child terms with annotated genes: positive regulation of miRNA transcription (35); positive regulation of miRNA catabolic process (3)
